Relations of Homo sapiens GAL3ST4 in curated interaction databases, through Pathway Commons

GAL3ST4 interacts with ECT2 (BioGRID) [PMID 31586073]; ESR2 (IntAct) [PMID 25604459]; NRAS (BioGRID) [PMID 30639242]; XRCC6 (BioGRID/HPRD) [PMID 16169070].